Organism: Mus musculus
Source: miEAA, miRTarBase mature

microRNAs (4):
mmu-miR-190a-5p, mmu-miR-1943-5p, mmu-miR-1953, mmu-miR-541-5p

microRNA set: Copz1
